Organism: Rattus norvegicus
Source: Rat Genome Database disease ontology annotations
Evidence codes: ISO sequence orthology

Genes annotated directly (1):
- Trim71 (tripartite motif containing 71): ISO from OMIM; ISO from ClinVar PMID:25741868

Disease: congenital hydrocephalus 4
A congenital hydrocephalus that has material basis in heterozygous mutation in the TRIM71 gene on chromosome 3p22.
Identifier: DOID:0070685
Synonyms: Congenital Communicating Hydrocephalus 1; HYC4; HYDCC1; TRIM71-RELATED CONDITION
Parent terms: is a autosomal dominant disease; is a congenital hydrocephalus; is a communicating hydrocephalus
